Organism: Mus musculus
Source: miEAA, NPInter mature

microRNAs (6):
- mmu-miR-200a-3p
- mmu-miR-141-3p
- mmu-miR-28a-5p
- mmu-miR-6339
- mmu-miR-6921-5p
- mmu-miR-6540-5p

microRNA set: NONMMUG032599
